MFE-280
Homo sapiens, Harmonizome dataset COSMIC Cell Line Gene Mutation Profiles

Set type: cell line
Association: gene-cell line associations by mutation of gene in cell line
Measurement: gene mutation by data aggregation

Genes (289):
ARHGAP23, ITPRIPL1, ATP8B3, BTBD8, GIGYF2, CHPF, KCTD10, PTPRA, HEXA, PCDHGB4, COL20A1, GPATCH1, U2AF2, FGFR2, STRA6, PCDHB3, GSN, SIGLEC1, ZNF571, UTP20, PRSS35, PES1, ZNF446, PGLYRP3, CPPED1,
SERPINB1, HCCS, UBAP1, ANKHD1, SMC1B, ANKHD1-EIF4EBP3, DYDC2, RPL14, GNG4, KRT15, RPS3, ZSCAN20, PPP4C, ZBTB24, SYMPK, SRRM4, PHF2, TRPV4, TMCC1, ARFGEF1, LRP1B, TOR2A, CAMSAP1, KATNAL1, STXBP3,
TNFRSF8, CDK11B, DNAH10, PEG3, MYO9A, NCAN, KIF26B, SEC16A, LRBA, PTCH2, TP53, LAMA5, SLC28A3, ZXDB, ANKRD62, AMY1C, TMEM145, PRDM1, TTN, ATP13A4, PTPRD, IFT27, CEP112, OSBPL11, MSLNL,
TMEM59L, COL15A1, RCAN2, CHD8, CHD4, SAP130, CDHR1, CHI3L1, TPCN1, ZNF337, SNX29, WDR6, PNKP, FDFT1, CERK, FARP2, PTPN21, USP32, DNAH7, CSMD1, CTBS, ZZZ3, TDRKH, PKHD1L1, PCDHGA6,
DLGAP1, EIF2S2, AMY2B, FAHD2A, DSG2, ADAMTSL2, ALOX15B, COMMD1, ZNF669, DCHS1, SSX6P, KCNB2, H4C16, DUSP9, PCLO, USPL1, IGFALS, C8A, FCRL3, RRAGA, ADAM23, MAN1C1, BAG4, PIK3CA, PIK3C3,
RAD51AP1, TLE4, TRMT13, SNX9, KCNH1, FMO2, G6PC2, WDR26, PAQR5, ZUP1, MLLT10, PRKCD, MCOLN1, DNAH8, LMNA, STON1-GTF2A1L, CARMIL1, ARHGEF11, FAM131C, MYT1, NUBP2, PSMA7, ATXN2, KCTD9P2, MED13,
ZNF91, SRMS, PRKCSH, QRFPR, RUBCNL, POLR3E, RNF168, MOV10, IL17RA, EFHC2, IRS1, DCAF10, THAP9, USP33, GOLGA1, ABCB1, PLK4, ANKRD36C, EPN3, ASXL1, SLIT2, GTPBP2, VCL, SLC34A2, APC,
SCN3A, H3C7, CYP2A7P1, RGMA, COL6A5, GRIK2, ALDH1A2, DST, VWA3A, DNAJC10, POFUT3, TNRC6A, STAU1, DSP, INMT, SCUBE2, SLC25A33, RBP4, PLEKHS1, KIF26A, ZNF160, PRR23B, CLDN10, KDM3B, F8,
USH2A, LIFR, SH3BP4, PAQR3, PIP5K1A, CST2, MAGEF1, GJA5, MRPS14, ZIM2, UQCRC1, CCAR2, IMPDH1, MYO15A, SLC60A2, CNTNAP1, GCLM, NBPF10, ALDH9A1, NAXD, RGPD4, KIF20A, PAFAH2, ZFYVE19, KIAA1958,
ANKRD30B, ZFP82, LDHAL6B, PCNX2, MROH2B, PEX2, HTRA2, CACNG3, SLC9A6, GDE1, OTOA, ASIC5, PMEL, SRM, KIAA1671, MMS22L, EPG5, STON1, STC1, PRX, CYP4V2, MUC4, RNASEH1, ADAM30, FAM20B,
PCDHB10, AKAP13, MEP1A, CCDC148, SSTR3, PRB2, PRMT3, SETD5, MDGA1, RYR2, PUM3, ADAMTSL1, SLC6A17, ZW10, SCNN1B, EPB41, RPL17P39, QRICH2, SIPA1, TPRA1, PLEKHG4, SUZ12, PLB1, TEX2, RNFT1,
DPH7, CCDC158, CEP95, COL5A1, DCUN1D2, KLHDC1, OTUD4, ZNF43, GPRC5C, ZBTB16, WFDC11, CNTNAP5, ARVCF, SACK1H
